Gene list: BCL3 (part 3 of 3)
Species: Homo sapiens
Database: Harmonizome dataset ENCODE Transcription Factor Targets
Description: B-cell CLL/lymphoma 3. This gene is a proto-oncogene candidate. It is identified by its translocation into the immunoglobulin alpha-locus in some cases of B-cell leukemia. The protein encoded by this gene contains seven ankyrin repeats, which are most closely related to those found in I kappa B proteins. This protein functions as a transcriptional co-activator that activates through its association with NF-kappa B homodimers. The expression of this gene can be induced by NF-kappa B, which forms a part of the autoregulatory loop that controls the nuclear residence of p50 NF-kappa B. [provided by RefSeq, Jul 2008] (NCBI Entrez Gene Database, 602)
Link: http://www.ncbi.nlm.nih.gov/gene/602
Set type: transcription factor
Association: target gene-transcription factor associations by binding of transcription factor near transcription start site of gene
Measurement: transcription factor DNA-binding by ChIP-seq

Genes, continued:
RABAC1, RABEP2, RABEPK, RABGAP1, RABGAP1L, RABGEF1, RABGGTA, RABGGTB, RABIF, RABL3, RABL6, RAC2, RAC3, RACK1, RAD1, RAD17, RAD18, RAD23A, RAD23B, RAD50, RAD51AP1, RAD51B, RAD51C, RAD51D, RAD51L3-RFFL,
RAD52, RAD54L, RAD9A, RAD9B, RAET1K, RAF1, RAI1, RALA, RALBP1, RALGDS, RALY, RAMAC, RAN, RANBP1, RANBP10, RANBP2, RANBP6, RANGRF, RAP1B, RAP2A, RAP2B, RAP2C, RAPGEF1, RAPGEF6, RARA,
RARB, RARG, RARRES1, RARS1, RASA1, RASD1, RASGRF2, RASGRP1, RASGRP2, RASGRP4, RASSF3, RASSF5, RB1CC1, RBAK, RBAK-RBAKDN, RBBP4, RBBP5, RBBP6, RBBP9, RBCK1, RBFA, RBKS, RBL1, RBM12, RBM12B,
RBM12B-AS1, RBM14, RBM14-RBM4, RBM15, RBM15B, RBM17, RBM18, RBM22, RBM23, RBM25, RBM26, RBM26-AS1, RBM27, RBM28, RBM3, RBM33, RBM34, RBM38, RBM39, RBM4, RBM42, RBM43, RBM45, RBM48, RBM4B,
RBM5, RBM7, RBM8A, RBMS3, RBMX, RBMXL1, RBP5, RBPJ, RBSN, RBX1, RC3H2, RCC1, RCC1L, RCC2, RCCD1, RCE1, RCHY1, RCL1, RCOR1, RCOR2, RCOR3, RCSD1, RDH10, RDH5, RDM1,
RDX, REC8, RECQL, RECQL4, RECQL5, REEP2, REEP4, REEP5, REEP6, REL, RELA, RELB, RELCH, RELL2, RELT, REM2, REPIN1, RER1, RERE, RESF1, REST, RETREG2, RETREG3, RETSAT, REV1,
REV3L, REXO1, REXO2, REXO4, RFC2, RFC4, RFESD, RFFL, RFK, RFT1, RFTN1, RFWD3, RFX1, RFX3, RFX5, RFXANK, RGL1, RGL2, RGS1, RGS10, RGS16, RGS2, RGS5, RGS6, RGS9BP,
RHBDD1, RHBDD2, RHBDD3, RHBDF1, RHBDF2, RHBDL1, RHCG, RHEBL1, RHEX, RHNO1, RHOB, RHOBTB2, RHOD, RHOF, RHOG, RHOH, RHOQ, RHOT2, RHPN1, RHPN1-AS1, RHPN2, RIBC1, RIC1, RIC8A, RIC8B,
RICTOR, RIF1, RIGI, RILP, RILPL1, RILPL2, RIMOC1, RIN1, RIN2, RIN3, RING1, RINT1, RIOK1, RIOK2, RIOK3, RIOX1, RIOX2, RIPK2, RIPOR2, RIPOR3, RIT1, RITA1, RLIG1, RLIM, RMC1,
RMDN1, RMDN3, RMI1, RMI2, RMND1, RMND5B, RMP64, RMRP, RNASE4, RNASEH1, RNASEH2A, RNASEH2C, RNASEK, RNASEK-C17orf49, RNASET2, RND1, RND2, RND3, RNF10, RNF103, RNF111, RNF113A, RNF115, RNF121, RNF122,
RNF123, RNF126, RNF13, RNF130, RNF135, RNF138P1, RNF139, RNF141, RNF145, RNF151, RNF166, RNF167, RNF168, RNF181, RNF185, RNF187, RNF19A, RNF207, RNF213, RNF214, RNF216, RNF216P1, RNF220, RNF24, RNF25,
RNF31, RNF32, RNF32-DT, RNF34, RNF38, RNF40, RNF44, RNF6, RNF7, RNFT1, RNFT2, RNH1, RNPEP, RNPEPL1, RNPS1, RNU11, RNU12, RNU4ATAC, RNU6ATAC, RO60, ROCK1P1, ROCK2, ROGDI, ROM1, ROMO1,
ROPN1L, RP1L1, RP2, RPA1, RPA2, RPAIN, RPE, RPF1, RPF2, RPH3AL, RPIA, RPL10, RPL10A, RPL11, RPL12, RPL13, RPL13A, RPL13AP5, RPL13P5, RPL14, RPL15, RPL18, RPL18A, RPL19, RPL21,
RPL21P28, RPL22, RPL22L1, RPL23, RPL23A, RPL24, RPL26, RPL26L1, RPL27, RPL27A, RPL28, RPL29, RPL3, RPL30, RPL31, RPL32, RPL32P3, RPL34, RPL35, RPL35A, RPL36, RPL36A, RPL36A-HNRNPH2, RPL36AL, RPL37,
RPL37A, RPL38, RPL39, RPL4, RPL41, RPL5, RPL6, RPL7, RPL7A, RPL7L1, RPL8, RPL9, RPLP0, RPLP1, RPLP2, RPN1, RPN2, RPP14, RPP25, RPP25L, RPP38, RPP38-DT, RPP40, RPPH1, RPRD1B,
RPRD2, RPS11, RPS12, RPS13, RPS14, RPS15, RPS15A, RPS16, RPS19, RPS19BP1, RPS2, RPS20, RPS21, RPS23, RPS24, RPS25, RPS26, RPS27, RPS27A, RPS27L, RPS28, RPS29, RPS3, RPS3A, RPS4X,
RPS4Y1, RPS5, RPS6, RPS6KA4, RPS6KB1, RPS6KB2, RPS6KC1, RPS7, RPS8, RPS9, RPSA, RPTOR, RPUSD1, RPUSD3, RRAGA, RRAGC, RRAS, RRBP1, RRM1, RRM2, RRM2B, RRN3, RRP1, RRP12, RRP15,
RRP1B, RRP36, RRP7A, RRP7BP, RRP8, RRS1, RSAD1, RSBN1, RSBN1L, RSF1, RSL1D1, RSL24D1, RSPH3, RSPH6A, RSRC1, RSRC2, RSRP1, RTBDN, RTEL1, RTEL1-TNFRSF6B, RTF1, RTF2, RTKN, RTL8C, RTN2,
RTN3, RTN4, RTN4RL2, RTRAF, RTTN, RUFY2, RUFY3, RUNDC1, RUNX1, RUNX3, RUSC1, RUSC1-AS1, RUSC2, RUSF1, RUVBL1, RUVBL2, RWDD1, RWDD2A, RXFP4, RXYLT1, S100A1, S100A10, S100A13, S100A2, S100A3,
S100A4, S100A5, S100A6, S100PBP, S1PR1, S1PR2, S1PR4, SAA2, SAA2-SAA4, SAAL1, SAC3D1, SACK1D, SACK1E, SACK1G, SACK1H, SACM1L, SAE1, SAMD1, SAMD10, SAMD11, SAMD4B, SAMD8, SAMSN1, SANBR, SAP30BP,
SAP30L, SAR1A, SAR1B, SARAF, SARM1, SARNP, SARS1, SARS2, SART1, SART3, SASH3, SASS6, SAT1, SAV1, SAXO2, SBDSP1, SBF2, SCAF1, SCAF11, SCAF8, SCAI, SCAMP1, SCAMP2, SCAMP3, SCAMP4,
SCAND1, SCAND2P, SCAP, SCARA5, SCARB1, SCARB2, SCARF1, SCARNA16, SCARNA2, SCARNA27, SCD, SCFD1, SCG5, SCGB1A1, SCIMP, SCLY, SCMH1, SCN1B, SCN4A, SCN5A, SCNM1, SCNN1A, SCO1, SCO2, SCRIB,
SCRN1, SCRN2, SCRN3, SCYL3, SDAD1, SDC1, SDE2, SDF2, SDF2L1, SDF4, SDHA, SDHAF1, SDHAF2, SDHAF3, SDHAP3, SDHC, SDHD, SDK2, SDR39U1, SDSL, SEC11A, SEC13, SEC14L1, SEC14L5, SEC16A,
SEC22B, SEC22C, SEC23A, SEC23B, SEC23IP, SEC24A, SEC24C, SEC31A, SEC61A1, SEC61A2, SEC61B, SEC61G, SEC62, SECISBP2, SECISBP2L, SECTM1, SEH1L, SELENBP1, SELENOH, SELENOI, SELENOO, SELENOS, SELENOT, SELENOV, SELENOW,
SELPLG, SEMA3A, SEMA3B, SEMA3C, SEMA3G, SEMA4B, SEMA4C, SEMA6A, SEMA7A, SENP1, SENP3, SENP3-EIF4A1, SENP6, SENP7, SEPHS1, SEPHS2, SEPT5-GP1BB, SEPTIN2, SEPTIN7, SEPTIN7P2, SEPTIN9, SERBP1, SERF2, SERHL2, SERINC4,
SERINC5, SERP1, SERPINB2, SERPINB8, SERPINE1, SERPINH1, SERPINI1, SERTAD1, SERTAD2, SERTAD3, SET, SETD1A, SETD1B, SETD2, SETD3, SETD4, SETD5, SETD6, SETD9, SETDB1, SETMAR, SETX, SF1, SF3A2, SF3A3,
SF3B1, SF3B2, SF3B3, SF3B4, SF3B5, SF3B6, SFI1, SFN, SFPQ, SFR1, SFRP4, SFSWAP, SFT2D2, SFT2D3, SFXN2, SFXN3, SFXN4, SFXN5, SGCE, SGF29, SGMS1, SGO1, SGO2, SGPP1, SGPP2,
SGSM2, SGSM3, SH2B1, SH2B3, SH2D3C, SH2D4A, SH2D4B, SH2D5, SH3BGRL3, SH3BP1, SH3BP5L, SH3GL1, SH3GLB1, SH3GLB2, SH3KBP1, SH3RF1, SH3RF2, SH3YL1, SHANK3, SHARPIN, SHB, SHBG, SHC1, SHF, SHISA4,
SHKBP1, SHLD1, SHLD2, SHMT1, SHMT2, SHOC2, SHPK, SHQ1, SHROOM1, SHTN1, SIAH1, SIAH2, SIDT2, SIGIRR, SIGLEC5, SIK1, SIN3A, SINHCAF, SIPA1, SIPA1L3, SIRT1, SIRT2, SIRT3, SIRT4, SIRT5,
SIRT6, SIRT7, SIX2, SIX5, SKA2, SKA3, SKAP2, SKIC3, SKIC8, SKIDA1, SKIL, SKP1, SLAIN2, SLAMF1, SLAMF7, SLBP, SLC10A2, SLC11A2, SLC12A2, SLC12A4, SLC12A6, SLC12A7, SLC12A9, SLC13A3, SLC14A1,
SLC15A4, SLC16A11, SLC16A13, SLC16A14, SLC16A4, SLC16A5, SLC16A6, SLC17A5, SLC19A2, SLC1A4, SLC1A5, SLC20A1, SLC22A4, SLC22A5, SLC25A10, SLC25A11, SLC25A12, SLC25A13, SLC25A15, SLC25A16, SLC25A17, SLC25A19, SLC25A21, SLC25A22, SLC25A25,
SLC25A28, SLC25A29, SLC25A3, SLC25A32, SLC25A35, SLC25A37, SLC25A38, SLC25A39, SLC25A4, SLC25A40, SLC25A42, SLC25A44, SLC25A45, SLC25A46, SLC25A5, SLC25A5-AS1, SLC25A51, SLC25A53, SLC25A6, SLC26A1, SLC26A10P, SLC26A2, SLC27A1, SLC27A3, SLC27A4,
SLC27A5, SLC29A2, SLC29A3, SLC2A1, SLC2A2, SLC2A4, SLC2A4RG, SLC2A5, SLC30A5, SLC30A6, SLC30A7, SLC33A1, SLC33A2, SLC35A1, SLC35A2, SLC35A3, SLC35A4, SLC35A5, SLC35B1, SLC35B2, SLC35B3, SLC35B4, SLC35C1, SLC35E1, SLC35E3,
SLC35F2, SLC35F5, SLC35F6, SLC35G6, SLC35H1, SLC36A1, SLC38A1, SLC38A10, SLC38A12, SLC38A2, SLC38A6, SLC38A7, SLC38A9, SLC39A1, SLC39A10, SLC39A11, SLC39A13, SLC39A3, SLC39A6, SLC39A9, SLC3A1, SLC3A2, SLC43A2, SLC43A3, SLC44A1,
SLC45A2, SLC45A4, SLC46A1, SLC48A1, SLC49A4, SLC4A1AP, SLC4A2, SLC50A1, SLC51B, SLC52A2, SLC5A11, SLC5A6, SLC61A1, SLC66A2, SLC66A3, SLC67A1, SLC67A1-AS, SLC67A2, SLC68A1, SLC6A20, SLC71A1, SLC75A1, SLC7A1, SLC7A11, SLC7A5,
SLC7A5P2, SLC7A6, SLC7A6OS, SLC8B1, SLC9A1, SLC9A3-OT1, SLC9A5, SLC9A7, SLC9A8, SLC9B1, SLC9D1, SLF1, SLF2, SLFN12, SLFN13, SLFNL1, SLIRP, SLIRP-OT1, SLK, SLMAP, SLMO2-ATP5E, SLTM, SLX4IP, SLX9, SMAD2,
SMAD3, SMAD4, SMAD6, SMAD7, SMARCA5, SMARCAD1, SMARCAL1, SMARCC1, SMARCC2, SMARCD1, SMARCD2, SMARCE1, SMC1A, SMC2, SMC3, SMC4, SMC5, SMC6, SMCO4, SMCR5, SMCR8, SMDT1, SMG1, SMG5, SMG6,
SMG7, SMG7-AS1, SMG8, SMG9, SMIM13, SMIM14, SMIM15, SMIM26, SMIM29, SMIM5, SMIM7, SMO, SMOX, SMPD1, SMPD4, SMS, SMU1, SMUG1, SMURF2, SMYD2, SMYD4, SMYD5, SNAI1, SNAP25, SNAP47,
SNAPC2, SNAPC3, SNAPC4, SNAPC5, SNAPIN, SNAR-E, SNAR-G2, SNCG, SND1, SNF8, SNHG1, SNHG10, SNHG11, SNHG12, SNHG15, SNHG20, SNHG29, SNHG3, SNHG32, SNHG4, SNHG5, SNHG6, SNHG7, SNHG8, SNHG9,
SNIP1, SNN, SNORA10, SNORA13, SNORA14B, SNORA16A, SNORA17A, SNORA17B, SNORA20, SNORA21, SNORA24, SNORA25, SNORA37, SNORA3A, SNORA4, SNORA44, SNORA48, SNORA50C, SNORA51, SNORA52, SNORA57, SNORA6, SNORA61, SNORA63, SNORA64,
SNORA65, SNORA67, SNORA70, SNORA71D, SNORA71E, SNORA72, SNORA78, SNORA7A, SNORA80B, SNORA81, SNORA84, SNORA9, SNORD10, SNORD101, SNORD104, SNORD105, SNORD105B, SNORD110, SNORD114-26, SNORD114-27, SNORD114-28, SNORD114-29, SNORD12, SNORD124, SNORD12B,
SNORD12C, SNORD139, SNORD15A, SNORD16, SNORD18A, SNORD1C, SNORD2, SNORD22, SNORD24, SNORD25, SNORD26, SNORD27, SNORD28, SNORD29, SNORD30, SNORD31, SNORD32A, SNORD33, SNORD34, SNORD35A, SNORD35B, SNORD36A, SNORD36B, SNORD36C, SNORD42A,
SNORD42B, SNORD43, SNORD44, SNORD45A, SNORD45C, SNORD46, SNORD47, SNORD48, SNORD49A, SNORD49B, SNORD4A, SNORD4B, SNORD50A, SNORD50B, SNORD54, SNORD55, SNORD56, SNORD57, SNORD58C, SNORD59A, SNORD61, SNORD62A, SNORD62B, SNORD65, SNORD68,
SNORD74, SNORD75, SNORD76, SNORD77, SNORD78, SNORD79, SNORD80, SNORD81, SNORD83A, SNORD83B, SNORD86, SNORD87, SNORD88A, SNORD88B, SNORD88C, SNORD95, SNORD96A, SNORD99, SNRNP200, SNRNP25, SNRNP27, SNRNP35, SNRNP70, SNRPA, SNRPA1,
SNRPB, SNRPB2, SNRPC, SNRPD1, SNRPD2, SNRPD3, SNRPE, SNRPF, SNRPG, SNTB2, SNU13, SNUPN, SNW1, SNX1, SNX11, SNX14, SNX15, SNX16, SNX17, SNX18, SNX22, SNX25, SNX29, SNX29P2, SNX3,
SNX33, SNX5, SNX8, SOAT1, SOCS1, SOCS2, SOCS3, SOCS4, SOCS5, SOCS7, SON, SORL1, SORT1, SOS2, SOX12, SOX13, SOX15, SOX4, SOX9, SP1, SP100, SP2, SP3, SPACA6, SPAG1,
SPAG16, SPAG4, SPAG5, SPAG5-AS1, SPAG7, SPAG8, SPAG9, SPAST, SPATA17, SPATA18, SPATA2, SPATA20, SPATA24, SPATA2L, SPATA32, SPATA33, SPATA4, SPATS2, SPATS2L, SPCS1, SPCS2, SPDEF, SPDYA, SPECC1, SPEF1,
SPEN, SPEN-AS1, SPG11, SPG21, SPG7, SPHK1, SPHK2, SPIB, SPINT2, SPIRE2, SPMAP2, SPN, SPNS1, SPOCD1, SPOP, SPOUT1, SPPL2A, SPPL2B, SPR, SPRED1, SPRED2, SPRING1, SPRN, SPRTN, SPRY2,
SPRY4, SPRYD4, SPSB1, SPSB2, SPSB3, SPTAN1, SPTBN4, SPTBN5, SPTLC1, SPTY2D1, SQOR, SQSTM1, SRA1, SRBD1, SRC, SRCAP, SRCIN1, SRD5A1, SREBF1, SREBF2, SREK1, SREK1IP1, SRF, SRFBP1, SRGAP1,
SRGN, SRI, SRM, SRP19, SRP54, SRP68, SRP9, SRPRA, SRR, SRRM1, SRRM2, SRRM3, SRRT, SRSF1, SRSF10, SRSF2, SRSF3, SRSF4, SRSF5, SRSF6, SRSF7, SRSF9, SRXN1, SS18L2, SSB,
SSBP1, SSBP2, SSBP3, SSC5D, SSH1, SSH2, SSH3, SSNA1, SSR1, SSR2, SSR3, SSRP1, SSU72, ST20, ST20-AS1, ST20-MTHFS, ST3GAL1, ST3GAL2, ST3GAL3, ST3GAL5, ST3GAL6, ST6GAL2, ST6GALNAC6, ST7, ST7-AS1,
ST7-OT4, ST8SIA4, STAG1, STAG3, STAG3L4, STAM, STAM2, STAMBPL1, STARD10, STARD3, STARD3NL, STARD4, STARD7, STAT1, STAT2, STAT3, STAT5A, STAT5B, STAT6, STAU2, STC2, STEAP2, STEEP1, STIL, STIM1,
STIP1, STK10, STK11IP, STK16, STK17A, STK17B, STK3, STK32C, STK35, STK36, STK38L, STK4, STK40, STKLD1, STMN1, STMP1, STN1, STOM, STOML2, STPG4, STRA13, STRADA, STRADB, STRAP, STRIP1,
STRN, STRN3, STT3A, STT3B, STUB1, STX10, STX11, STX16, STX16-NPEPL1, STX18, STX1A, STX2, STX4, STX5, STX6, STX7, STX8, STXBP3, STXBP4, STYX, STYXL1, SUB1, SUCLG1, SUCLG2, SUCO,
SUDS3, SUGCT, SUGP1, SUGT1, SUGT1P1, SULT2B1, SUMF1, SUMF2, SUMO1, SUMO2, SUOX, SUPT16H, SUPT20H, SUPT3H, SUPT4H1, SUPT5H, SUPT6H, SUPT7L, SUPV3L1, SURF1, SURF2, SURF4, SURF6, SUSD3, SUV39H2,
SUZ12P1, SVIL, SVIP, SWT1, SYAP1, SYCE2, SYCP2, SYCP2L, SYF2, SYMPK, SYNC, SYNCRIP, SYNE4, SYNGR2, SYNGR3, SYNGR4, SYNM, SYNPO, SYNPO2L, SYNRG, SYPL1, SYS1, SYS1-DBNDD2, SYT1, SYT12,
SYT15, SYT5, SYT7, SYTL3, SYVN1, SZRD1, SZT2, TAB1, TAB2, TACC3, TACO1, TACR1, TACSTD2, TADA2A, TADA3, TAF1, TAF10, TAF11, TAF12, TAF13, TAF15, TAF1B, TAF1C, TAF1D, TAF2,
TAF3, TAF4, TAF5, TAF5L, TAF6, TAF6L, TAF7, TAF8, TAF9, TAF9B, TAGAP, TAGLN2, TALDO1, TAMM41, TANGO6, TANK, TAOK1, TAOK2, TAOK3, TAPBPL, TARBP2, TARDBP, TARS1, TARS2, TARS3,
TAS1R1, TAS1R3, TASL, TASOR2, TATDN1, TATDN3, TAX1BP1, TAX1BP3, TBC1D1, TBC1D10A, TBC1D12, TBC1D13, TBC1D14, TBC1D15, TBC1D16, TBC1D17, TBC1D19, TBC1D2, TBC1D20, TBC1D22A, TBC1D23, TBC1D24, TBC1D30, TBC1D31, TBC1D4,
TBC1D5, TBCA, TBCB, TBCC, TBCCD1, TBCD, TBCE, TBCK, TBK1, TBL1X, TBL3, TBP, TBPL1, TBR1, TBX18, TBX3, TBX6, TBXAS1, TCAF1, TCAIM, TCAP, TCEA1, TCEANC, TCERG1, TCF12,
TCF25, TCF7L2, TCHP, TCIM, TCIRG1, TCN2, TCP1, TCP10L, TCP11L1, TCP11L2, TCTN1, TCTN3, TDG, TDP2, TDRD12, TDRD3, TDRD7, TEAD1, TEAD2, TEAD4, TEC, TECPR1, TECPR2, TEDC1, TEDC2,
TEFM, TEKT4, TEKTIP1, TELO2, TEN1, TEN1-CDK3, TENT2, TENT4A, TENT4B, TEPSIN, TERC, TERF2, TERF2IP, TES, TESK2, TESPA1, TET2, TEX10, TEX14, TEX19, TEX2, TEX22, TEX264, TEX9, TFAM,
TFAP4, TFB1M, TFB2M, TFCP2, TFDP1, TFEB, TFIP11, TFPI, TFPI2, TFPT, TFRC, TGFB1, TGFB2, TGFBI, TGFBR1, TGFBR2, TGIF2, TGIF2-RAB5IF, TGM2, TGOLN2, TGS1, THADA, THAP1, THAP10, THAP12,
THAP2, THAP4, THAP5, THAP6, THAP7, THAP7-AS1, THAP8, THBD, THBS1, THBS3, THEM4, THEM6, THG1L, THNSL1, THOC1, THOC2, THOC5, THOC6, THOC7, THRA, THRAP3, THSD1P1, THSD7A, THUMPD1, THUMPD3,
THYN1, TIA1, TIAL1, TICAM1, TICAM2, TICRR, TIFA, TIGAR, TIGD1, TIGD3, TIGD5, TIGD6, TIGD7, TIMCC, TIMELESS, TIMM10, TIMM10B, TIMM13, TIMM17A, TIMM21, TIMM22, TIMM29, TIMM44, TIMM50, TIMM8A,
TIMM8B, TIMM9, TIMMDC1, TINF2, TIPARP, TIPARP-AS1, TIPE1, TIPIN, TIPRL, TJP1, TK1, TK2, TKFC, TKT, TLCD1, TLCD2, TLCD3A, TLDC2, TLE1, TLE3, TLE4, TLL2, TLN1, TLNRD1, TLR1,
TLR6, TM2D1, TM2D3, TM4SF1, TM4SF20, TM4SF4, TM7SF2, TM7SF3, TM9SF1, TM9SF3, TM9SF4, TMA16, TMBIM4, TMBIM6, TMC4, TMC6, TMC7, TMC8, TMCO1, TMCO6, TMED1, TMED10, TMED2, TMED4, TMED5,
TMED7, TMED7-TICAM2, TMED9, TMEM101, TMEM102, TMEM105, TMEM106A, TMEM106B, TMEM107, TMEM109, TMEM11, TMEM116, TMEM117, TMEM120A, TMEM120B, TMEM123, TMEM126A, TMEM126B, TMEM127, TMEM128, TMEM129, TMEM131, TMEM131L, TMEM132A, TMEM134,
TMEM135, TMEM138, TMEM141, TMEM143, TMEM145, TMEM147, TMEM14B, TMEM14C, TMEM150A, TMEM151A, TMEM160, TMEM167B, TMEM168, TMEM17, TMEM170A, TMEM179B, TMEM18, TMEM183A, TMEM183BP, TMEM184A, TMEM185B, TMEM186, TMEM187, TMEM190, TMEM198B,
TMEM201, TMEM203, TMEM208, TMEM209, TMEM214, TMEM216, TMEM219, TMEM222, TMEM223, TMEM230, TMEM234, TMEM237, TMEM238, TMEM240, TMEM242, TMEM243, TMEM248, TMEM250, TMEM255A, TMEM256, TMEM256-PLSCR3, TMEM258, TMEM259, TMEM263, TMEM266,
TMEM267, TMEM268, TMEM277P, TMEM33, TMEM35B, TMEM38A, TMEM39A, TMEM39B, TMEM41A, TMEM41B, TMEM42, TMEM43, TMEM51, TMEM51-AS1, TMEM60, TMEM63B, TMEM68, TMEM69, TMEM79, TMEM80, TMEM87A, TMEM88, TMEM91, TMEM94, TMEM95,
TMEM97, TMEM9B, TMF1, TMOD3, TMPO, TMPPE, TMSB10, TMSB15B, TMSB4X, TMT1A, TMT1B, TMTC2, TMTC3, TMTC4, TMUB2, TMX2, TMX2-CTNND1, TMX3, TMX4, TNFAIP1, TNFAIP3, TNFRSF10A, TNFRSF10A-DT, TNFRSF10B, TNFRSF10C,
TNFRSF10D, TNFRSF12A, TNFRSF13B, TNFRSF13C, TNFRSF14, TNFRSF17, TNFRSF1A, TNFRSF21, TNFRSF6B, TNFRSF9, TNFSF13, TNFSF13B, TNFSF14, TNFSF4, TNFSF9, TNIP1, TNK1, TNNI3, TNNT3, TNPO1, TNPO2, TNPO3, TNRC18, TNS2, TNS3,
TNS4, TOB1, TOB2, TOE1, TOGARAM1, TOLLIP, TOM1, TOMM20, TOMM22, TOMM40, TOMM5, TOMM6, TOMM7, TOMM70, TONSL, TOP1, TOP1MT, TOP2A, TOP3A, TOP3B, TOP6BL, TOPORS, TOR1A, TOR1AIP1, TOR1B,
TOR2A, TOR3A, TOR4A, TOX4, TP53, TP53AIP1, TP53BP2, TP53I13, TP53I3, TP53INP1, TP53INP2, TPCN1, TPD52, TPD52L2, TPGS1, TPI1, TPI1P2, TPK1, TPM1, TPM2, TPM4, TPMT, TPP1, TPR, TPRA1,
TPRKB, TPRN, TPST1, TPT1, TRA2A, TRA2B, TRADD, TRAF1, TRAF2, TRAF3, TRAF3IP2-AS1, TRAF4, TRAF5, TRAF6, TRAFD1, TRAIP, TRAK2, TRAM1, TRAP1, TRAPPC1, TRAPPC12, TRAPPC13, TRAPPC14, TRAPPC2, TRAPPC2B,
TRAPPC2L, TRAPPC3, TRAPPC4, TRAPPC5, TRAPPC6A, TRAPPC6B, TRAPPC9, TRDMT1, TRERF1, TREX1, TRIAP1, TRIB1, TRIM13, TRIM16, TRIM23, TRIM25, TRIM28, TRIM32, TRIM34, TRIM35, TRIM37, TRIM4, TRIM41, TRIM45, TRIM46,
TRIM47, TRIM5, TRIM52, TRIM54, TRIM56, TRIM59, TRIM6, TRIM6-TRIM34, TRIM65, TRIM7, TRIM8, TRIO, TRIP11, TRIP12, TRIP4, TRIP6, TRIQK, TRMO, TRMT1, TRMT10A, TRMT10C, TRMT11, TRMT112, TRMT13, TRMT1L,
TRMT2A, TRMT2B, TRMT5, TRMT6, TRMT61B, TRMU, TRNAU1AP, TRNP1, TRNT1, TROAP, TRPC1, TRPC4AP, TRPM7, TRPT1, TRPV3, TRUB1, TRUB2, TSACC, TSC1, TSC2, TSC22D1, TSC22D2, TSEN15, TSEN2, TSEN34,
TSEN54, TSFM, TSG101, TSGA10, TSHZ1, TSKU, TSLIG1, TSLIG3A, TSLIG3C, TSN, TSNARE1, TSNAX, TSNAX-DISC1, TSNAXIP1, TSPAN12, TSPAN15, TSPAN17, TSPAN31, TSPAN4, TSPOAP1, TSPYL2, TSPYL3, TSR1, TSR2, TSR3,
TSSC4, TSSK3, TSSK6, TSTD1, TSTD2, TTC1, TTC13, TTC16, TTC17, TTC19, TTC21B, TTC23, TTC23L, TTC27, TTC31, TTC32, TTC33, TTC36, TTC4, TTC41P, TTC5, TTC7A, TTC8, TTC9B, TTC9C,
TTF1, TTF2, TTI1, TTI2, TTLL13, TTLL3, TTLL4, TTPAL, TTYH2, TTYH3, TUBA1A, TUBA1B, TUBA1C, TUBA4A, TUBA4B, TUBA8, TUBB3, TUBB4B, TUBB6, TUBD1, TUBG1, TUBG2, TUBGCP2, TUBGCP3, TUBGCP5,
TUBGCP6, TUFM, TUFT1, TULP2, TULP3, TUSC2, TUT1, TUT7, TVP23B, TWF1, TWF2, TWIST2, TWNK, TXLNA, TXLNB, TXLNG, TXLNGY, TXN, TXN2, TXNDC11, TXNDC15, TXNDC17, TXNDC9, TXNIP, TXNL4B,
TXNRD1, TYMP, TYMS, TYMSOS, TYRO3, TYSND1, TYW1B, TYW2, TYW3, TYW5, U2AF1L4, U2AF2, U2SURP, UACA, UBA1, UBA2, UBA52, UBAC1, UBAC2, UBAC2-AS1, UBALD1, UBALD2, UBAP2, UBAP2L, UBB,
UBC, UBE2A, UBE2B, UBE2C, UBE2D2, UBE2D4, UBE2E1, UBE2E2, UBE2E3, UBE2F, UBE2F-SCLY, UBE2G1, UBE2G2, UBE2I, UBE2J1, UBE2J2, UBE2L3, UBE2M, UBE2N, UBE2Q1, UBE2Q2, UBE2Q2P1, UBE2QL1, UBE2R2, UBE2S,
UBE2T, UBE2Z, UBE3B, UBFD1, UBIAD1, UBL5, UBL7, UBLCP1, UBN1, UBN2, UBOX5, UBP1, UBQLN1, UBQLN4, UBR4, UBR5, UBR7, UBTD1, UBTD2, UBTF, UBXN1, UBXN2A, UBXN4, UBXN6, UBXN7,
UBXN8, UCHL1, UCHL5, UCK2, UCKL1, UCP2, UEVLD, UFC1, UFL1, UFSP1, UGCG, UGDH, UGGT1, UGP2, UGT1A5, UGT1A9, UGT2B11, UGT2B15, UGT2B7, UHRF2, UIMC1, ULK1, ULK2, ULK3, UMPS,
UNC119, UNC13D, UNC45A, UNC50, UNC5CL, UNC93B1, UNG, UNK, UNKL, UPF2, UPF3A, UPK3B, UPP1, UQCC1, UQCC3, UQCC5, UQCC6, UQCR11, UQCRB, UQCRC2, UQCRH, UQCRQ, URB2, URGCP, URGCP-MRPS24,
URM1, UROS, USB1, USE1, USF1, USF2, USP1, USP11, USP12, USP15, USP18, USP19, USP20, USP21, USP22, USP24, USP3, USP30, USP31, USP32, USP34, USP35, USP36, USP37, USP38,
USP39, USP4, USP40, USP42, USP43, USP45, USP47, USP48, USP49, USP5, USP53, USP8, USP9X, USPL1, UTP11, UTP14A, UTP15, UTP18, UTP23, UTP25, UTP3, UTP4, UTP6, UVSSA, UXT,
VAC14, VAMP1, VAMP2, VAMP4, VASN, VASP, VAT1, VAV1, VAV2, VCAM1, VCF1, VCF2, VCL, VCP, VCPIP1, VCPKMT, VDAC1, VDAC2, VEGFA, VEGFB, VEGFC, VEZF1, VEZT, VGF, VGLL4,
VHL, VIM, VIPAS39, VIRMA, VKORC1, VMA12, VMA22, VMAC, VMP1, VPREB3, VPS11, VPS13B, VPS13C, VPS16, VPS25, VPS26A, VPS26B, VPS26C, VPS28, VPS29, VPS33A, VPS33B, VPS35L, VPS36, VPS37A,
VPS37B, VPS37C, VPS39, VPS45, VPS4A, VPS4B, VPS50, VPS53, VPS72, VPS9D1, VRK1, VRK2, VRK3, VSIG10, VSIR, VSX2, VTI1A, VTI1B, VTN, VTRNA1-1, VTRNA1-2, VTRNA1-3, VTRNA2-1, VWCE, WAC,
WARS1, WASF2, WASHC2C, WASHC3, WASHC4, WASHC5, WASL, WBP1, WBP11, WBP1L, WBP2, WBP4, WDFY2, WDFY4, WDHD1, WDPCP, WDR11, WDR12, WDR13, WDR24, WDR25, WDR26, WDR27, WDR3, WDR31,
WDR33, WDR35, WDR36, WDR37, WDR38, WDR4, WDR41, WDR43, WDR45, WDR45B, WDR47, WDR5, WDR53, WDR54, WDR55, WDR5B, WDR6, WDR62, WDR7, WDR70, WDR73, WDR74, WDR75, WDR76, WDR81,
WDR82, WDR83, WDR83OS, WDR87, WDR89, WDR90, WDSUB1, WEE1, WFDC3, WHAMM, WIPF2, WIZ, WNK1, WNT1, WNT10A, WNT11, WNT2B, WNT7B, WRAP53, WRN, WSB1, WSB2, WSCD1, WTAP, WTIP,
WWC1, WWC2, WWC2-AS2, WWC3, WWOX, WWTR1-AS1, XKR9, XPC, XPO1, XPO6, XPOT, XRCC1, XRCC2, XRCC5, XRCC6, XRN1, XRN2, XRRA1, XTBD1, XXYLT1, XYLT2, YAE1, YAP1, YARS1, YARS2,
YBEY, YBX1, YBX3, YDJC, YEATS4, YIF1A, YIF1B, YIPF2, YIPF3, YJU2, YJU2B, YKT6, YLPM1, YME1L1, YOD1, YPEL3, YPEL4, YPEL5, YRDC, YTHDC1, YTHDC2, YTHDF2, YWHAE, YWHAG, YWHAQ,
YWHAZ, YY1, YY1AP1, ZACN, ZBED1, ZBED11, ZBED3, ZBED4, ZBED5, ZBED8, ZBED8L, ZBP1, ZBTB1, ZBTB10, ZBTB11, ZBTB14, ZBTB17, ZBTB2, ZBTB20, ZBTB21, ZBTB25, ZBTB26, ZBTB3, ZBTB32, ZBTB35,
ZBTB37, ZBTB4, ZBTB40, ZBTB41, ZBTB43, ZBTB45, ZBTB5, ZBTB6, ZBTB7A, ZBTB7B, ZC2HC1C, ZC3H10, ZC3H11A, ZC3H12A, ZC3H12C, ZC3H14, ZC3H15, ZC3H18, ZC3H3, ZC3H4, ZC3H6, ZC3H8, ZC3HAV1, ZC3HAV1L, ZC3HC1,
ZCCHC14, ZCCHC2, ZCCHC3, ZCCHC4, ZCCHC7, ZCCHC8, ZCCHC9, ZCWPW1, ZDHHC1, ZDHHC12, ZDHHC17, ZDHHC23, ZDHHC3, ZDHHC4, ZDHHC5, ZDHHC6, ZDHHC7, ZEB1, ZEB1-AS1, ZER1, ZFAND2A, ZFAND2B, ZFAND3, ZFAND5, ZFAND6,
ZFAS1, ZFAT, ZFC3H1, ZFP14, ZFP3, ZFP30, ZFP36, ZFP36L1, ZFP36L2, ZFP37, ZFP41, ZFP62, ZFP64, ZFP69B, ZFP82, ZFP91, ZFP91-CNTF, ZFPL1, ZFTRAF1, ZFX, ZFYVE1, ZFYVE26, ZFYVE27, ZGPAT, ZKSCAN1,
ZKSCAN2, ZKSCAN4, ZKSCAN5, ZKSCAN8, ZMAT2, ZMAT3, ZMIZ1, ZMPSTE24, ZMYM3, ZMYND12, ZMYND8, ZNF10, ZNF112, ZNF114, ZNF121, ZNF133, ZNF140, ZNF142, ZNF143, ZNF146, ZNF148, ZNF155, ZNF16, ZNF165, ZNF174,
ZNF175, ZNF18, ZNF180, ZNF181, ZNF189, ZNF2, ZNF200, ZNF205, ZNF207, ZNF212, ZNF213, ZNF219, ZNF221, ZNF224, ZNF225, ZNF226, ZNF227, ZNF229, ZNF23, ZNF234, ZNF235, ZNF236, ZNF250, ZNF251, ZNF252P,
ZNF252P-AS1, ZNF254, ZNF26, ZNF260, ZNF263, ZNF264, ZNF267, ZNF268, ZNF271P, ZNF274, ZNF276, ZNF280C, ZNF280D, ZNF282, ZNF287, ZNF292, ZNF296, ZNF3, ZNF30, ZNF300, ZNF302, ZNF318, ZNF319, ZNF324B, ZNF326,
ZNF335, ZNF33B, ZNF34, ZNF341, ZNF343, ZNF346, ZNF35, ZNF350, ZNF367, ZNF384, ZNF391, ZNF394, ZNF398, ZNF408, ZNF41, ZNF410, ZNF414, ZNF417, ZNF420, ZNF425, ZNF428, ZNF43, ZNF432, ZNF433, ZNF438,
ZNF444, ZNF446, ZNF45, ZNF460, ZNF461, ZNF473, ZNF48, ZNF480, ZNF487, ZNF490, ZNF496, ZNF497, ZNF500, ZNF503, ZNF503-AS2, ZNF507, ZNF510, ZNF511, ZNF512, ZNF513, ZNF517, ZNF518A, ZNF524, ZNF526, ZNF527,
ZNF543, ZNF544, ZNF546, ZNF547, ZNF552, ZNF554, ZNF565, ZNF566, ZNF567, ZNF569, ZNF570, ZNF572, ZNF573, ZNF574, ZNF575, ZNF576, ZNF579, ZNF580, ZNF581, ZNF582, ZNF583, ZNF584, ZNF585A, ZNF585B, ZNF586,
ZNF587, ZNF592, ZNF595, ZNF598, ZNF599, ZNF607, ZNF615, ZNF621, ZNF622, ZNF623, ZNF628, ZNF629, ZNF638, ZNF639, ZNF646, ZNF653, ZNF655, ZNF668, ZNF671, ZNF672, ZNF674, ZNF687, ZNF688, ZNF689, ZNF692,
ZNF696, ZNF7, ZNF70, ZNF706, ZNF707, ZNF718, ZNF721, ZNF740, ZNF746, ZNF747, ZNF75A, ZNF76, ZNF764, ZNF766, ZNF767P, ZNF768, ZNF77, ZNF770, ZNF771, ZNF775, ZNF776, ZNF777, ZNF778, ZNF780A, ZNF780B,
ZNF782, ZNF783, ZNF784, ZNF786, ZNF787, ZNF789, ZNF79, ZNF791, ZNF792, ZNF8, ZNF800, ZNF805, ZNF827, ZNF830, ZNF837, ZNF843, ZNF846, ZNF860, ZNF92, ZNFX1, ZNHIT1, ZNHIT2, ZNHIT3, ZNHIT6, ZNRD2,
ZNRF1, ZNRF2, ZP3, ZPBP2, ZRANB2, ZRANB3, ZRSR2, ZSCAN12, ZSCAN16, ZSCAN2, ZSCAN21, ZSCAN22, ZSCAN25, ZSCAN30, ZSCAN32, ZSCAN9, ZSWIM1, ZSWIM3, ZSWIM6, ZSWIM7, ZSWIM8, ZWILCH, ZYX, ZZEF1, ZZZ3
